Organism: Homo sapiens
Source: ChEA3 tissue library, endocrine glands
Content: genes co-expressed with the factor in samples of this tissue

Co-expressed genes (300):
MYADML2, FAM74A3, PPDPFL, BPIFA4P, HNRNPCL3, AC067940.1, SETP3, AC003002.4, CYCSP26, RP11-554D15.2, OR10AE3P, GTF2F2P2, LONRF2P2, TMPRSS5, HNRNPCL4, GNAT2, LRRC53, CRCT1, ZNRF2P3, SOX21, CH17-124M20.1, BCRP8, DIPK1C, SUPT20HL1, AC011295.1,
H2AC10P, TLK1P1, RP11-720N19.1, SAXO1, AC026954.6, SGCG, OR2K2, TGM7, ANKRD34C, RP11-54F2.1, TMPRSS11E, FCF1P1, ROPN1, CLCA1, RP11-382B18.3, AL022578.1, PXT1, APOA5, TRAV10, DEFA4, RP11-475E11.9, KLF1, FXYD3, RP11-259G18.1, AC005077.8,
ZNF324B, RP11-311D14.1, RP4-614C10.1, MAB21L1, HRCT1, PMS2P7, KLHL38, RP11-797J4.1, TRBV10-3, APOA4, CERS3, RP11-336N8.3, BTBD10P2, RP11-343C2.10, SMR3B, FOXA1, RBM14-RBM4, SOX3, TREHP1, RP11-573M3.3, RP11-90E9.1, MYPN, RP11-211G3.2, SOX2, FBXO39,
HDC, ADRB2, CLC, RPL12P2, SMPX, RP4-791K14.2, CTD-2006C1.13, HSD11B1, ANKRD34A, FXYD1, H3-7, BNIP3P39, TNMD, ENPP7P2, TRIM80P, HOXA13, H3C6, AC008694.3, RFESD, AC003002.6, ABRA, ASB2, LNP1, ANKRD36BP1, RNF39,
SOX10, GSC, TULP1, CAPNS2, U91328.2, LRRC14B, CTD-3222D19.2, TRAV26-2, SUMO2P17, C12orf42, HMGB3P22, KRT6B, H2BC20P, CDC42P1, UCP3, RPS6P7, TRAV4, RP11-195F19.5, PACSIN1, RP11-540D14.8, VN1R83P, RP11-3K24.3, LOC100421166, PAX7, ANKRD2,
AC092570.3, C2CD4B, CAV3, CTD-2224J9.8, AC004076.9, PMS2CL, CIMAP1A, SPRR3, PCDHB6, AC008268.2, MTCO1P48, RTL1, PMS2P2, RP11-578F21.1, NKX2-3, CACNG1, SLC26A3, SEPTIN7P9, RAB4B-EGLN2, ADGRF3, LIN28AP1, SMTNL2, ITPRID1, AL590762.11, APOBEC2,
BEST3, CH17-270A2.2, SDR16C5, ADRB1, ELF5, SALL4P7, ASPN, H3C11, FP325317.1, UBTFL8, NANOGNBP2, PCARE, CHRNG, NPM1P24, SLU7, RP11-383G6.4, ZIC4, H2AC12, RTL3, AC099535.4, WRAP53, TRIM13, DNAJB4, TFAP2B, CTD-2554C21.1,
PKDREJ, ZGPAT, PRPF3, AC069368.3, PMS2P1, WNT2, H4C16, SDR42E2, ARHGAP11B, MYOZ2, ABCB5, EGFLAM, MUC7, PACSIN3, PDE4D, CSF3, NTF4, ING1, ASB5, LMOD2, MAGED4, RP11-268I9.1, SLC39A2, H2BC16P, ZC3H11B,
MFSD8, CDH15, HELQ, KERA, MLIP, ZBED8, ADCYAP1, C6orf52, TRAF6, C19orf81, NPPC, RP11-723O4.6, ZNF8-ERVK3-1, NAP1L1P2, CCT6B, CAPN6, CTC-441N14.4, HSD3BP5, CRYBB3, DBP, ATF1, RPS2P45, SNHG33, CLDND2, HES1,
CEP83, H2BC7, RP11-763B22.7, RP11-210N13.1, NPM1P14, MESTP1, TUBA5P, PON3, CCR10, SLC10A1, PUS1, H2BC21, ANKRD35, CILP, F2, TBC1D23, ALDOB, AL358113.1, ZNF474, TLE4, TIMM23B, TMEM69, RBFOX1, MATN1, HNRNPA1P69,
ZNF586, METTL1, AC018755.18, HCRTR1, AC000078.5, MFRP, H2BC15, CPSF1P1, RPL32P3, CHEK2P2, ICOS, CCNK, DNAJB12, ANGPTL7, TNNC2, RP11-849F2.7, USP43, OLFM4, MFAP5, POU5F1P3, TCF15, GJA1P1, RP3-472M2.2, PI16, RP11-301M17.1,
CTB-52I2.4, TRAT1, EAPP, H2BC8, IL32, RBAK-RBAKDN, EEF1A1P2, NPHP3-ACAD11, EIF1AX, ATP6V1B1, PERM1, NEU4, H2BC6, PPP1R3D, ASB15, RP11-381O7.3, CNOT4, PRMT1P1, FCGR2A, PPM1B, OR13E1P, RP11-174O3.3, H1-3, COX6A2, SLCO5A1

Transcription factor: PITX2 (paired like homeodomain 2)
